Organism: Homo sapiens
Source: miEAA, miRTarBase mature

microRNAs (24):
hsa-miR-101-3p, hsa-miR-124-3p, hsa-miR-221-3p, hsa-miR-34a-5p, hsa-miR-34c-5p, hsa-miR-383-5p, hsa-miR-3925-5p, hsa-miR-4269, hsa-miR-432-3p, hsa-miR-449a, hsa-miR-449b-5p, hsa-miR-4514, hsa-miR-4692, hsa-miR-4742-5p, hsa-miR-4772-5p, hsa-miR-548au-3p, hsa-miR-582-5p, hsa-miR-589-5p, hsa-miR-653-5p, hsa-miR-671-5p, hsa-miR-6715b-5p, hsa-miR-7-5p, hsa-miR-7849-3p, hsa-miR-93-5p

microRNA set: TSN
